# CLK4 (CDC like kinase 4)

Organism: Homo sapiens
Source: KEA3, NetworKIN library
Content: substrates predicted by NetworKIN

Predicted substrates (24):
ARFGAP3, CLASRP, CLK4, DGAT1, ERC1, LUC7L3, MBP, PHLDB2, PNISR, PNN, PPIG, PTPN1, RBM39, RPS27, RSRC2, SCAF11, SLTM, SRSF1, SRSF11, SRSF2, SRSF6, TNIP1, U2AF2, ZNF638
